Organism: Rattus norvegicus
Source: miEAA, GO Annotations indirect mature

microRNAs (3):
rno-miR-1-3p rno-miR-206-3p rno-miR-320-3p

microRNA set: positive regulation of trophectodermal cell proliferation (GO:1904075)
